Organism: Homo sapiens
Source: Harmonizome dataset GO Cellular Component Annotations 2015
Set type: cellular component

Genes (98):
STIM1, WFS1, BCAP31, SACM1L, ACER3, HM13, SLC27A5, DOLK, RNF180, G6PC1, TEX261, DERL3, MARCHF6, CLN3, ATF6, PKD2, TECR, TAP1, HLA-E, DOLPP1, CALR, CANX, ERN1, HLA-DQA2, SAMD8,
PIGT, HLA-G, PIGU, HLA-DRB5, SPPL2A, SEC61A1, SPPL2C, BFAR, HSPA5, RTN2, ESYT2, HLA-DRB4, HLA-DRB1, EIF2AK3, FKBP8, CD74, ELOVL4, RTN1, HLA-DPA1, IRAG2, SLC27A2, ESYT3, DCSTAMP, TAPBP, LRIT1,
ABCB9, HLA-DQB2, ESYT1, SPPL3, FITM1, ATF6B, HLA-DQB1, EXT1, SPCS1, HLA-DPB1, RTN4, BNIP1, CYP2E1, AMFR, HLA-DRA, PORCN, FITM2, DERL2, SGPL1, SSR3, DERL1, TBL2, EMC6, BSCL2, ELOVL6,
MBOAT4, PIGK, SPPL2B, UPK2, UBXN8, RHBDD1, SELENOS, RRBP1, HLA-DRB3, ANKLE2, DGAT2, HLA-F, SARAF, DPAGT1, G6PC3, PGAP3, G6PC2, TAP2, DPM2, EDEM1, DPM3, DHRS9, ELOVL1

Gene set: intrinsic component of endoplasmic reticulum membrane
The component of the endoplasmic reticulum membrane consisting of gene products and protein complexes that have some covalently attached part (e.g. peptide sequence or GPI anchor), which spans or is embedded in one or both leaflets of the membrane. (Gene Ontology, GO_0031227)
Link: http://amigo.geneontology.org/amigo/term/GO:0031227
